# negative regulation of barbed-end actin filament capping (GO:2000813)

Organism: Homo sapiens
Source: miEAA, GO Annotations indirect mature

microRNAs (23):
hsa-miR-1264, hsa-miR-145-5p, hsa-miR-149-5p, hsa-miR-203b-3p, hsa-miR-208a-3p, hsa-miR-208b-3p, hsa-miR-27a-3p, hsa-miR-27b-3p, hsa-miR-3667-5p, hsa-miR-4635, hsa-miR-4729, hsa-miR-499a-5p, hsa-miR-5195-3p, hsa-miR-548ao-3p, hsa-miR-5696, hsa-miR-579-3p, hsa-miR-591, hsa-miR-598-3p, hsa-miR-6502-3p, hsa-miR-664a-3p, hsa-miR-664b-3p, hsa-miR-7158-3p, hsa-miR-769-5p
